Organism: Caenorhabditis elegans
Source: Alliance of Genome Resources disease annotations
Evidence codes: IEA electronic annotation

Associated genes (1):
- cki-2 (Cyclin-dependent kinase inhibitor domain-containing protein): implicated via orthology, IEA based on CDKN1C (Hsa)

Disease: IMAGe syndrome
A syndrome that is characterized by intrauterine growth restriction, metaphyseal dysplasia, adrenal hypoplasia congenita, genital abnormalities and has material basis in heterozygous mutation in the CDKN1C gene.
Identifier: DOID:0050885
Synonyms: Adrenal Hypoplasia, Cytomegalic Type; IMAGE; intrauterine growth restriction, metaphyseal dysplasia, adrenal hypoplasia congenita, genital abnormalities; intrauterine growth retardation, metaphyseal dysplasia, adrenal hypoplasia congenita, and genital anomalies
Parent terms: is a syndrome; is a osteochondrodysplasia; is a Urogenital Abnormalities; is a Fetal Growth Retardation; is a Adrenal Insufficiency
